Phenotype: Pdf neuron close to tritocerebrum
Species: Drosophila melanogaster
Database: FlyBase phenotype annotations (phenotypic class, or the anatomical structure affected)
Description: Neuron with its soma located anteroventrally in the adult tritocerebrum that expresses Pdf (FBgn0023178) strongly until 24hrs after eclosion, after which Pdf immunoreactivity in the soma disappears (Helfrich-Forster, 1997). Within 2-4 days post-eclosion, Pdf immunoreactivity is also lost from the arborizations (Helfrich-Forster, 1997). There are 1-2 bilateral pairs of these in the pharate and newly-eclosed adult (Selcho et al., 2018). They arborize in the medial tritocerebrum around the periesophageal neuropils and in the gnathal ganglion, a varicose branch extends dorsally, via the median bundle, to the superior medial protocerebrum (Selcho et al., 2018). It has presynapses, postsynapses and peptidergic (Pdf) release sites in the subesophageal zone and the superior medial protocerebrum (Selcho et al., 2018).
Identifier: FBbt:00003766
Synonyms: PDF-Tri; PDFTri; pigment-dispersing hormone-immunoreactive neuron close to tritocerebrum
Parent terms: is a adult subesophageal zone output neuron; is a adult Pdf neuron; part of adult brain

Genes whose perturbation gives this phenotype (2):
- Fmr1 (Fragile X messenger ribonucleoprotein 1): Fmr1<B55> PMID:21596027; Fmr1<Δ50M> PMID:21596027; Fmr1<2> PMID:21596027
- disco (disconnected): disco<1> PMID:9087517
